# PMC7040013 F4

Organism: Homo sapiens
Source: Enrichr library PFOCR Pathways 2023
Set type: genes read from a pathway figure of a published paper
Resource: https://pfocr.wikipathways.org/

Genes (9):
RALB, CREBBP, SOS2, KRAS, PRL, NRAS, RRAS, SOS1, GRB2

Study: PMC7040013
